Organism: Mus musculus
Source: UniBind robust binding sites (part 5 of 6)
Method: ChIP-seq peaks with a well-placed motif match, within 1000 bases of a transcription start site; from most of the collection's experiments

Genes with a site, most supported first, continued:
Zfp830, Lig3, Gm11423, Slfn9, Pex12, Rasl10b, Taf15, Heatr9, Ddx52, Aatf, Myo19, Pigw, Ppm1d, Bcas3os2, ENSMUSG00000088230, Dhx40, Ypel2, Ska2, Prr11, Gm11491, Trim37, Ppm1e, Rad51c, Tex14, Mtmr4,
Rnf43, Supt4a, Tspoap1, Mks1, Dynll2, Vezf1, ENSMUSG00000018378, Mrps23, Akap1, Coil, Trim25, Dgke, Gm22534, Nog, Tmem100, Gm11494, Cox11, Stxbp4, Ankrd40cl, Luc7l3, Abcc3, Cacna1g, ENSMUSG00000089404, H1f9, Itga3,
Nxph3, Gm9796, Gngt2, ENSMUSG00000085578, 4833417C18Rik, Gm29202, Atp5mc1, ENSMUSG00000075589, ENSMUSG00000081249, Pnpo, Sp6, Gm11573, Tbx21, Tbkbp1, Gpr179, ENSMUSG00000047988, Srcin1, ENSMUSG00000085586, ENSMUSG00000093004, Mir6927, Fbxo47, Med1, Cdk12, Gm20644, Pgap3,
Ikzf3, Gsdma, Gm22059, Gm12359, Casc3, Gjd3, Krt24, A830036E02Rik, Krt39, Krtap3-3, Krtap3-2, Gm14182, Gm14186, Gm14193, Gm14180, Klhl10, Nt5c3b, Cavin1, Atp6v0a1, Mir6928, Plekhh3, Cntnap1, Ccr10, Ezh1, Aoc2,
ENSMUSG00000065820, Rdm1, ENSMUSG00000065251, Mpp2, Lsm12, Hdac5, Mir8101, Tmub2, Atxn7l3, Rundc3a, Gpatch8, Ccdc43, Adam11, Kif18b, Dcakd, Nmt1, Hexim2, Wnt3, Nsf, Arf2, Mapt, ENSMUSG00000086222, Gm11624, Mettl2, Mrc2,
LOC115487808, Cyb561, Gm9910, Dcaf7, ENSMUSG00000075480, Smarcd2, Tex2, Pecam1, Milr1, Smurf2, ENSMUSG00000099125, Kpna2, ENSMUSG00000083356, Bptf, Gm11716, Gm11722, Cacng4, ENSMUSG00000087184, Cep112, E030025P04Rik, Gm11658, Gm22378, ENSMUSG00000086733, Abca5, ENSMUSG00000085985,
Kcnj16, Gm11674, ENSMUSG00000020624, Slc39a11, Cog1, Mtnap1, Cdc42ep4, Ttyh2, Kif19a, Cd300ld3, Grin2c, Fads6, Mrpl58, Mir3968, Slc16a5, ENSMUSG00000085651, Nt5c, Itgb4, Trim47, Acox1, Ten1, Cdk3, Srp68, Exoc7, Ubald2,
Prpsap1, Rhbdf2, Cygb, ENSMUSG00000098792, Sec14l1, Gm16045, Gm34418, Gm11733, Tmc8, Gm11724, Gm11737, Cbx4, Nptx1, Rptoros, Slc38a10, ENSMUSG00000085636, ENSMUSG00000043993, Mir6935, Gcgr, Ppp1r27, P4hb, ENSMUSG00000053613, Cenpx, Rac3, Dcxr,
Narf, Zfp750, Kif3c, Gm48511, Dtnb, Efr3b, Adcy3, Cenpo, Ptrhd1, Sf3b6, Wdcp, Atad2b, Ldah, ENSMUSG00000112694, Gm48075, ENSMUSG00000042976, Laptm4a, Rad51ap2, Cyria, ENSMUSG00000113009, Platr19, Ddx1, Gm4804, Gm48584, Gm48607,
Gm48605, Pdia6, ENSMUSG00000113093, Gm48525, ENSMUSG00000118655, Gm47385, Taf1b, Grhl1, Klf11, Rnf144a, Mir6538, Gm47799, Gm4166, ENSMUSG00000113616, Dcdc2c, Rps7, Myt1l, Sntg2, Alkal2, Slc26a3, Gm29542, Cbll1, Gm29541, ENSMUSG00000112171, Gm19056,
Gm18622, 4933406C10Rik, Cdhr3, Twist1, ENSMUSG00000113792, Ahr, Gm48236, Sostdc1, Agmo, Dgkb, ENSMUSG00000113933, Immp2l, ENSMUSG00000112258, Dnajb9, Mir5627, Gm48508, Gm48518, Gm36971, Gm40418, Insm2, Ralgapa1, ENSMUSG00000046747, ENSMUSG00000092949, Mipol1, Prps1l3,
Foxa1, Gm2649, Gemin2, Gm22973, Trappc6b, Pnn, Gm47869, Mdga2, ENSMUSG00000084660, Klhdc2, 5830428M24Rik, Cdkl1, ENSMUSG00000020992, Gm3086, Nin, Pygl, F730035M05Rik, Tmx1, Gm47290, Gm48866, Gm46355, ENSMUSG00000113707, Daam1, L3hypdh, Dhrs7,
Gm48143, 4930447C04Rik, Six6, Six4, D830013O20Rik, ENSMUSG00000087700, Dbpht2, Gm11042, Gm39473, Ppp2r5e, ENSMUSG00000118552, Wdr89, Mir5101, Gm47525, ENSMUSG00000073000, Gpx2, 9230116L04Rik, ENSMUSG00000098601, Gm17195, Gm47767, Gm30025, ENSMUSG00000044062, Plekhd1, Gm26796, S2bpcox16,
Synj2bp, Gm17191, ENSMUSG00000091947, Pcnx1, Gm5435, Rbm25, Gm29361, Riox1, Acot1, Rnf113a2, Aldh6a1, Lin52, D030025P21Rik, Rps6kl1, Mlh3, Acyp1, Zc2hc1c, Nek9, Ttll5, Erg28, ENSMUSG00000103301, Gm48101, Esrrb, Cipc, Tmem63c,
Ngb, Ism2, Slirp, ENSMUSG00000079036, Cep128, ENSMUSG00000066389, Gm18500, Flrt2, ENSMUSG00000112590, Gm47566, Ttc8, Gm47139, Gm47138, Gm47177, ENSMUSG00000114190, Gm48147, Nrde2, Ttc7b, Rps6ka5, Gm25801, Dglucy, Gm53034, Tc2n, Rin3, Mir1936,
Itpk1, Ubr7, Gon7, Gm28051, Btbd7, Fam181a, Gm29508, Serpina1f, Serpina3f, Dicer1, Gm47650, Glrx5, ENSMUSG00000113722, Gm47796, Bdkrb2, Papola, Gm19554, ENSMUSG00000097847, Degs2, ENSMUSG00000112971, Wars1, Wdr25, Gm47980, ENSMUSG00000113478, Mir341,
Mir1188, Mir494, Mir679, Mir1193, Gm47188, Gm34785, ENSMUSG00000113361, Dync1h1, Gm35558, Gm17111, Zfp839, Gm48630, ENSMUSG00000114110, Traf3, Exoc3l4, Gm266, Gm40578, Zfyve21, Xrcc3, Ppp1r13b, ENSMUSG00000113088, Mir203, Gm38123, B020018J22Rik, Siva1,
Zbtb42, Mir6940, Clba1, ENSMUSG00000097476, Btbd6, Brf1, 9230104M06Rik, Pacs2, Tex22, Tedc1, Tmem121, Ighj4, ENSMUSG00000094787, ENSMUSG00000091087, Dync2i1, Esyt2, Gm5441, D230030E09Rik, Tasor2, ENSMUSG00000113259, Net1, Akr1e1, ENSMUSG00000094772, ENSMUSG00000053499, Gm35413,
Gm47514, ENSMUSG00000114195, Adarb2, Larp4b, Gm48871, ENSMUSG00000114138, Gm47406, Gm47323, Ero1b, Gm48682, Psma2, Mrpl32, Inhba, Gm48444, Rala, ENSMUSG00000113528, Trgj4, Gm47664, Zkscan3, Pgbd1, ENSMUSG00000085788, Zscan26, Zkscan4, H2ac14-ps, H2bc14,
Zfp184, Gm11280, Gm11292, C230035I16Rik, ENSMUSG00000104750, H4c8, Gm11335, H3c8, H4c6, H2bc7, H2ac7, ENSMUSG00000105924, H4c4, H2bc6, ENSMUSG00000080741, H1f2, H2ac4, ENSMUSG00000106203, H4c2, ENSMUSG00000075029, H3c1, H1f1, Gmnn, Gpld1, Dcdc2a,
Gm11352, ENSMUSG00000086698, Sox4, Mboat1, Hus1b, Gm11376, Foxc1, Gmds, ENSMUSG00000113965, Serpinb1a, Serpinb1-ps1, 1110046J04Rik, ENSMUSG00000113883, Fam50b, Gm8231, ENSMUSG00000113170, 4930529N20Rik, ENSMUSG00000114746, Gm47730, Gm47731, Gm47732, Gm47734, ENSMUSG00000114665, Gm49350, ENSMUSG00000114800,
Rreb1, Ssr1, Txndc5, ENSMUSG00000114866, Ofcc1, Gm9979, Gm48192, Pak1ip1, A730081D07Rik, Gm48570, ENSMUSG00000085759, Gm10790, ENSMUSG00000100071, Ranbp9, Mcur1, Gm20751, A330076C08Rik, Jarid2, ENSMUSG00000113553, Mylip, Gm47460, Fam8a1, Nhlrc1, Rnf144b, Gm48581,
4930471G24Rik, Ptpdc1, ENSMUSG00000113037, Fam120a, Omd, Ogn, Nxnl2, ENSMUSG00000091383, ENSMUSG00000106200, S1pr3, Secisbp2, Gm16578, Arl10, Lman2, Grk6, Pdlim7, Txndc15, Gm28760, Gm25148, Neurog1, Slc25a48, Tgfbi, Gm48176, Hnrnpa0, 1700066J03Rik,
Qng1, ENSMUSG00000114208, Gm34354, Gm49354, Gm48194, ENSMUSG00000114452, ENSMUSG00000096212, ENSMUSG00000113626, Gm3325, Zfp808, Gm49359, Zfp934, Fbp2, Fbp1, Aopep, Hsd17b3, Prxl2c, Slc71a2, Gm24130, ENSMUSG00000110393, Uqcrb, Ramacl, Zfp429, Zfp85, Ube2ql1,
Med10, Irx2, ENSMUSG00000093587, D730050B12Rik, Slc12a7, Trip13, Brd9, Gm15912, Sdha, Ccdc127, Lrrc14b, Gm8227, ENSMUSG00000112964, Zfp825, Gm49763, Gm47469, ENSMUSG00000086743, Gm19095, Arsk, Skic3, Gm31219, Nr2f1, Nr2f1os, Gm48568, ENSMUSG00000114836,
Lysmd3, Cetn3, ENSMUSG00000097793, ENSMUSG00000114372, Mef2c, Mir9-2, ENSMUSG00000102969, ENSMUSG00000098245, Cox7c, Gm37054, Gm47521, Rps23, Atg10, Gm22778, Rasgrf2, ENSMUSG00000090907, Zfyve16, Thbs4, Gm15907, Scamp1, Ap3b1, Gm9776, Zbed3, Gm22661, Crhbp,
F2rl1, ENSMUSG00000100475, Poc5, Polk, Fam169a, ENSMUSG00000114425, Gm34388, ENSMUSG00000092116, Gm48050, Gm807, Gm26559, Smn1, Ocln, Marveld2, Rad17, ENSMUSG00000052293, ENSMUSG00000078941, Ccdc125, Gm47533, Cd180, Srek1, Gm47851, Rgs7bp, Dimt1, Gm31452,
Plk2, ENSMUSG00000109853, Gm48534, Gm15286, Mier3, Gm15322, Gm48802, Gm47850, Mcidas, Mir449c, Esm1, 4921509O07Rik, Snx18, Hspb3, Arl15, A430090L17Rik, Itga1, Gm49395, Gm18759, Gm18945, Emb, Paip1, ENSMUSG00000091563, Gm3164, ENSMUSG00000090707,
Gm17047, Gm3248, Gm3411, Gm3667, Gm10406, Gm3739, Gm16741, ENSMUSG00000072723, Gm26661, Fam107a, Fhit, Fhitos, Gm48595, Cep15, Gm49355, Gm5087, Synpr, Gm48860, Slc4a7, Gm47743, Top2b, Gm48163, Gm48321, Rpl15, Nkiras1,
Ube2e1, Gm2237, Rtraf, Gng2, Kcnk16, Zswim8, ENSMUSG00000088873, Dusp29, Gm37590, Gm52992, E330034G19Rik, ENSMUSG00000114207, Gm47906, ENSMUSG00000072686, Gm47907, ENSMUSG00000114232, ENSMUSG00000104183, Arf4, ENSMUSG00000090861, Tasor, Gm18398, ENSMUSG00000109849, Lrtm1, Gm35281, Cacna1d,
Stimate, Itih3, Nek4, Glt8d1, Spcs1, Nisch, ENSMUSG00000115311, Eaf1, Mettl6, ENSMUSG00000089241, Hacl1, Btd, Gm49387, Dph3, Oxnad1, Chat, ENSMUSG00000097794, Slc18a3, Ercc6, Drgx, Vstm4, Gm25498, Mapk8, Gdf10, Gm7778,
Npy4r, Gm49032, Ghitm, Nrg3, ENSMUSG00000089021, Gm7324, Gm17208, Gm49145, ENSMUSG00000115521, 4930431P03Rik, Psmc6, ENSMUSG00000088769, ENSMUSG00000115275, Gm15601, Gm15222, Samd4, ENSMUSG00000115100, Gch1, Wdhd1, Socs4, Gm49150, Dlgap5, Gm8353, Fbxo34, ENSMUSG00000115571,
4930538L07Rik, Gm49302, ENSMUSG00000115060, ENSMUSG00000021846, 4930572G02Rik, Otx2, Gm49154, Gm8417, Tep1, Gm26782, Mettl17, Slc39a2, Gm16617, ENSMUSG00000076760, Trav12-1, Trav9-2, Trav3-3, Trav3-4, Trav21-dv12, Abhd4, Rem2, Psmb5, Psmb11, Cdh24, Gm17606,
Homez, Efs, Myh7, Ngdn, Thtpa, Pck2, Fitm1, Gm15932, Psme1, Emc9, Rnf31, Psme2, Irf9, Rec8, Ltb4r2, Nfatc4, Nynrin, Parp4, Gjb2, ENSMUSG00000089840, Ska3, Mrpl57, Gm19716, ENSMUSG00000021983, Mipep,
Mipepos, Ebpl, 4930556J02Rik, ENSMUSG00000114902, Gm5802, ENSMUSG00000114571, Fam124a, Wdfy2, Mir8098, Mir6541, Gm17941, Ctsb, ENSMUSG00000087652, Rp1l1, Msra, Mir124a-1, Fzd3, Pnoc, Elp3, Gulo, Adam2, ENSMUSG00000114697, Kctd9, ENSMUSG00000114621, Nefl,
R3hcc1, Bin3, Phyhip, Sftpc, Lgi3, Hr, Fgf17, Gfra2, Rcbtb2, Med4, Gm49165, Gm49164, Esd, Siah3, Slc25a30, Gm48931, Serp2, 4930431P22Rik, Gm48968, ENSMUSG00000115450, Zfp957, Mir759, Gm9748, Gm49060, Tdrd3,
ENSMUSG00000115505, Dach1, Bora, Mzt1, Pibf1, Dis3, Klf5, Gm41230, Gm41231, Prr30, ENSMUSG00000095037, ENSMUSG00000114980, Scel, Obi1, Gm16259, 4930449E01Rik, Gm6145, Gm48971, ENSMUSG00000115650, Gm31072, 1700100I10Rik, Mir17hg, Gpc6, Gm49033, Abcc4,
Gm27198, Gm22379, Cldn10, Dnajc3, ENSMUSG00000097903, Ipo5, Clybl, Zic5, ENSMUSG00000115652, Gm49071, C6, Rpl37, ENSMUSG00000088749, Gm38282, Lifr, Cplane1, Nipbl, Gm37310, Ranbp3l, Nadk2, Gm29742, Gm49068, ENSMUSG00000088803, Mtmr12, Cdh6,
Cdh10, ENSMUSG00000084873, Gm49685, ENSMUSG00000115568, Gm19883, ENSMUSG00000055416, Ankrd33b, Gm49300, Ropn1l, Gm49208, Marchf6, Cmbl, Cct5, Atpsckmt, Sema5a, Snhg18, Tspyl5, ENSMUSG00000084738, Stk3, ENSMUSG00000115829, Spag1, Gm34093, Gm41300, Gm49397, Gm49312,
Gm35167, Gm49097, Fzd6, ENSMUSG00000097875, ENSMUSG00000084562, Gm49438, Gm49439, Angpt1, ENSMUSG00000097805, Rspo2, Gm19235, Gm25093, Kcnv1, Trps1, ENSMUSG00000115563, Rad21, Ext1, ENSMUSG00000115761, Samd12, Gm49210, ENSMUSG00000047807, Sack1a, Gm20712, Gm24041, Gm4774,
Gm48947, Lratd2, Gm37947, Gm49014, Gm41336, ENSMUSG00000115752, Asap1, Gm23907, Gm27153, Phf20l1, ENSMUSG00000093387, Khdrbs3, ENSMUSG00000096173, Mir151, Slc45a4, Mroh5, Ly6e, Ly6h, Zfp41, ENSMUSG00000099034, Gm15945, Eef1d, Tigd5, Zfp623, Ccdc166,
Eppk1, Cyc1, Scx, Hsf1, Bop1, Adck5, Gpt, Slc33a2, Lrrc24, C030006K11Rik, Zfp251, Zfp7, Gm49527, Apol10b, Ift27, Gm49694, Gm26329, C1qtnf6, Gm49490, ENSMUSG00000116287, Polr2f, 1700088E04Rik, ENSMUSG00000106626, Ddx17, Apobec3,
Cbx7, ENSMUSG00000116125, Snord83b, ENSMUSG00000105167, Mgat3, Mrtfa, 4930483J18Rik, Slc25a17, Xpnpep3, Ep300, ENSMUSG00000080527, Rangap1, Gm49476, Gm49502, Gm20324, Arfgap3, Bik, Ttll12, Arhgap8, Gm20556, Phf21b, Gm6847, Atxn10, AU022754, Ppara,
Ttc38, ENSMUSG00000089680, Tbc1d22a, Tafa5, Brd1, ENSMUSG00000093394, Selenoo, Tubgcp6, Hdac10, Mir7118, Ppp6r2, Arsa, C230037L18Rik, Cpne8, Abcd2, Lrrk2, ENSMUSG00000097068, Pdzrn4, ENSMUSG00000109770, Gm49445, Twf1, ENSMUSG00000095169, ENSMUSG00000097643, Gm17546, Pced1b,
Rapgef3os1, Col2a1, Ccdc184, Or10ad1, Gm44579, Lalba, Snora2b, Kansl2, Ddx23, ENSMUSG00000097414, Gm49437, ENSMUSG00000116506, Rhebl1, Gm49449, 4930578M01Rik, Gm49478, Tmbim6, Aqp6, Racgap1, Bin2, Galnt6, Gm35853, ENSMUSG00000115983, Krt73, Krt77,
Krt4, Tns2, Pfdn5, Prr13, Hoxc13, Pde1b, Zfp174, Trap1, Vasn, Nmral1, Gm15835, Nudt16l1, Gm16861, Anks3, Dnaaf8, Septin12, Ppl, Nagpa, ENSMUSG00000087168, Gm24579, Pmm2, Tmem186, Grin2a, Clec16a, ENSMUSG00000085732,
Gm38619, 1700003L19Rik, Gm33155, ENSMUSG00000109857, Rrn3, Nde1, Marf1, Mzt2, Yars2, Gm53024, Spag6l, Ube2l3, Hic2, Gm49573, Aifm3, Smpd4, Klhl22, ENSMUSG00000116777, Fam246a, Dgcr2, Gm20518, Gsc2, AA914427, Dgcr6, Prodh,
4933432I09Rik, ENSMUSG00000116772, Zdhhc8, Ranbp1, Trmt2a, Dgcr8, Tango2, Gnb1l, Rtl10, 2510002D24Rik, Gm28539, Hira, Mrpl40, Parl, Ece2, Fam131a, Polr2h, Thpo, ENSMUSG00000116922, Gm9536, ENSMUSG00000088758, Senp2, Igf2bp2, ENSMUSG00000084511, Eif4a2,
Snord2, BC106179, Trp63, Il1rap, ENSMUSG00000089705, Hes1, ENSMUSG00000097621, Tmem44, ENSMUSG00000116570, Gm49757, Gm49756, Ppp1r2, Gm49546, Meltf, Gm15703, Senp5, Gm25848, Ubxn7, Pcyt1a, Muc20, Snx4, Gm15657, Umps, Gm15829, Ccdc14,
Hacd2, ENSMUSG00000116840, Adcy5, 1600019K03Rik, Gm49662, Slc15a2, Golgb1, Gm49599, Polq, Stxbp5l, Nr1i2, Popdc2, Pla1a, Adprh, ENSMUSG00000097576, Timmdc1, Arhgap31, B4galt4, ENSMUSG00000098472, Zbtb20, Gm9968, Gm15713, Sidt1, Tmprss7, Gm15640,
Nectin3, Morc1, ENSMUSG00000022639, ENSMUSG00000116706, ENSMUSG00000095977, Gm26369, ENSMUSG00000116919, Tomm70a, Nit2, ENSMUSG00000097876, ENSMUSG00000086827, St3gal6, Ftdc1, Crybg3, Arl6, 4930547E14Rik, Epha6, Gm22769, 4930578N18Rik, Gm45029, Gm21816, Btg3, ENSMUSG00000116923, Gabpa, Atp5pf,
ENSMUSG00000115469, Gm49226, Cyyr1, Hemk2, Ltn1, Cct8, B130034C11Rik, Bach1, Grik1, ENSMUSG00000116885, Krtap26-1, ENSMUSG00000046119, ENSMUSG00000116582, Cfap298, ENSMUSG00000116607, Gm15966, Il10rb, Ifnar1, ENSMUSG00000116964, Clic6, Mir802, Gm49725, Gm49961, Cldn14, Gm49618,
ENSMUSG00000116947, Pigp, Ttc3, Vps26c, Dyrk1a, Gm41505, Kcnj6, Gm49641, Erg, Ets2, Psmg1, Brwd1, ENSMUSG00000117289, Hmgn1, Get1, Lca5l, B3galt5, Pcp4, ENSMUSG00000117324, Dscam, Bace2, C2cd2, A630089N07Rik, Gm5679, Dynlt1b,
Dynlt1c, Ezr, Gm1604b, Fndc1, Prr18, T, 1700010I14Rik, Gm34684, ENSMUSG00000117290, ENSMUSG00000089907, ENSMUSG00000100402, Gm37402, Slc22a2, Airn, Igf2r, ENSMUSG00000089525, Gm49959, Pnldc1, Mrpl18, Tcp1, Acat2, Sod2, Dll1, Gm49669, Tbp,
Chd1, Gm5165, Lix1, Zfp160, Zfp820, Zfp995, Zfp943, Zfp942, Gm7072, Zfp944, Zfp758, Gm49955, Gm49956, ENSMUSG00000098164, Zfp40, Zscan10, Pkmyt1, Srrm2, Elob, Gm50066, ENSMUSG00000098964, ENSMUSG00000085185, Rnps1, D330041H03Rik, Caskin1,
Rab26, ENSMUSG00000117423, ENSMUSG00000080342, Rps2, Snora64, Snora78, ENSMUSG00000090101, Hs3st6, Igfals, Jpt2, Tmem204, Uqcc4, Mir3547, Prss28, Tekt4, ENSMUSG00000117577, Sox8, 4930541O19Rik, Gm50312, Msln, Fbxl16, Rhbdl1, Wdr90, Wfikkn1, Nhlrc4,
Nme4, Pgap6, Mrpl28, Rgs11, Luc7l, Neurl1b, ENSMUSG00000118107, Atp6v0e, Gm17382, Mir3083, Syngap1, Zbtb9, Gm50253, Bak1, Uqcc2, Hmga1, Gm49774, ENSMUSG00000116884, Gm49741, Rps10, ENSMUSG00000087387, Gm49804, Pacsin1, Taf11, ENSMUSG00000085846,
Tcp11, Gm50238, Zfp523, Def6, ENSMUSG00000002250, Rpl10a, Gm49889, Fkbp5, Mir6969, Srpk1, Slc26a8, Mapk14, Mapk13, Brpf3, Gm49864, Kctd20, ENSMUSG00000117080, Gm23887, Stk38, Srsf3, Gm16196, Trp53cor1, Cdkn1a, ENSMUSG00000117050, Cpne5,
ENSMUSG00000117592, Mtch1, Gm36199, Gm50016, Gm50017, ENSMUSG00000117962, Gm50244, Glo1, Gm50248, Glp1r, Gm50218, Rsph1, Pde9a, Ndufv3, Gm38099, Gm50108, Ephx3, Akap8, ENSMUSG00000084600, A530088E08Rik, Rasal3, Zfp811, Gm50050, Adamts10, Hnrnpm,
Marchf2, Angptl4, Cd320, Daxx, BC051226, Zbtb22, Tapbp, Gm19412, Rgl2, ENSMUSG00000092512, AA388235, Ring1, Mir219a-1, Gm26940, Mir219c, Brd2, Gm50336, H2-DMa, Tap1, Psmb9, H2-Aa, Tsbp1, ENSMUSG00000082103, ENSMUSG00000083020, Fkbpl,
Gm20461, Dxo, Whr1, Ehmt2, Neu1, Lsm2, ENSMUSG00000073415, Vars1, Clic1, Ly6g6d, D17H6S53E, Gm20522, Apom, Gm16181, Ddx39b, Gm22589, Mir6975, H2-Q7, Flot1, Mdc1, Dhx16, Gm16279, Atat1, Abcf1, Gnl1,
Prr3, Gm20508, ENSMUSG00000092368, ENSMUSG00000073405, BC023719, ENSMUSG00000092612, Gm29402, Rpp21, Trim39, Trim26, Trim10, Ppp1r11, Polr1has, Polr1h, 2410137M14Rik, H2-M5, Zfp57, Or2i1, Gm18522, Or2h15, ENSMUSG00000118642, Esp4, Gm49857, Ptchd4, Slc25a27,
Cyp39a1, Clic5, Supt3, Tmem151b, Gm17080, Vegfa, ENSMUSG00000117287, Rsph9, Mad2l1bp, Polh, Xpo5, Dlk2, Zfp318, Mrpl2, Klc4, Mea1, Klhdc3, Ppp2r5d, Gnmt, Ptcra, Bicral, Trerf1, ENSMUSG00000089208, Mrps10, Usp49,
Daam2, Gm37173, ENSMUSG00000117009, Dazl, Gm41600, Sgo1, St6gal2, Pot1b, Yju2, Gm16712, Fsd1, Chaf1a, Plin4, Plin5, Sema6b, Tnfaip8l1, ENSMUSG00000106418, Ticam1, Mir6977, Znrf4, Tincr, Micos13, Rpl36, Lonp1, Catsperd,
Ranbp3, Rfx2, Mllt1, Crb3, Tnfsf14, Gm9284, Efna5, Pja2, Mir6420, Gm17133, Txndc2, Rab31, Ppp4r1, ENSMUSG00000117335, Ankrd12, Arhgap28, L3mbtl4, Epb41l3, 2410021H03Rik, Gm20703, Gm9320, Gm41611, Ndc80, Mettl4-ps1, Togaram2,
Lbh, Lclat1, E330032C10Rik, Crim1, ENSMUSG00000117648, Gm17315, Rmdn2, Cyp1b1, Gm33055, ENSMUSG00000117394, ENSMUSG00000117375, Cdkl4, Eml4, C430042M11Rik, Gm19696, ENSMUSG00000117393, 4930500A05Rik, Ppm1b, 1110020A21Rik, Gm30117, Epas1, Rhoq, Gm15978, 0610012D04Rik, Gm30794,
ENSMUSG00000117486, Epcam, Msh2, Fbxo11, ENSMUSG00000117351, Gm50056, Lhcgr, ENSMUSG00000071033, ENSMUSG00000105477, Mettl4, 2700099C18Rik, Gm1976, Gm20939, Cul2, ENSMUSG00000084719, Mtpap, Gm50064, Gm34804, ENSMUSG00000117548, Epc1, Mir1893, Gm28529, Gm50081, Odad2, Wac,
ENSMUSG00000117505, Gm35232, Ccny, Gm23350, Greb1l, Mir133a-1, Gprasp3, Riok3, Lama3, Zfp521, Taf4b, Gm10036, Dsg2, Ttr, Gm16090, Garem1, Asxl3, Zscan30, Mir187, Mocos, ENSMUSG00000054745, Tpgs2, AW554918, Sap130, Lims2,
Gpr17, Iws1, Proc, ENSMUSG00000089529, Epb41l4aos, Gm23639, Gm24432, Srp19, Brd8, Kif20a, Kdm3b, Ctnna1, Spata24, Gm50318, Ube2d2a, ENSMUSG00000100320, Gm50399, Pura, Pfdn1, Hbegf, Ankhd1, Slc35a4, Apbb3, Ndufa2, Ik,
Dnd1, ENSMUSG00000065145, Gm37388, ENSMUSG00000103601, Pcdhac1, Gm38097, 3222401L13Rik, Gm38182, Gm29994, ENSMUSG00000118056, Dele1, 1700086O06Rik, Pcdh12, Ndfip1, ENSMUSG00000099111, ENSMUSG00000099157, Fgf1, Arhgap26, Gm15334, Gm41708, Gm50403, Sh3rf2, Lars1, ENSMUSG00000084959, Dcp2,
ENSMUSG00000118074, Pggt1b, ENSMUSG00000118002, Ticam2, Tmed7, Eif1a, Lvrn, Gm4146, ENSMUSG00000086600, Lox, Sncaip, 4933434P08Rik, 9330117O12Rik, Gramd2b, Prrc1, Ctxn3, Ccdc192, 1700066O22Rik, Mir7220, Csnk1a1, ENSMUSG00000097324, Ablim3, Htr4, Gm36368, Gm19076,
Prdx1-ps, Gm50246, ENSMUSG00000117860, Rax, Chmp1b, Gm50169, Ptpn2, Seh1l, Gm26910, ENSMUSG00000117891, ENSMUSG00000117889, Rab27b, Mro, ENSMUSG00000088144, Rpl17, ENSMUSG00000118311, 2900057B20Rik, Hdhd2, Pias2, Gm26014, F830208F22Rik, ENSMUSG00000090451, Naa12, Txnl4a, Gm37015,
Ctdp1, Gm50209, Gm50211, Sall3, Gm50423, Gm50290, Gm26012, Gm50293, ENSMUSG00000117888, ENSMUSG00000117842, Gm30889, Zfp516, 4930592I03Rik, ENSMUSG00000100430, Gm50419, Zfp407, Gm50384, Lrp5, Tcirg1, Acy3, Gstp1, Pitpnm1, Aip, Rps6kb2, ENSMUSG00000097233,
Carns1, Gm50251, Rad9a, Gm30082, Pold4, Grk2, 2010003K11Rik, Sptbn2, Rbm4b, Bbs1, Npas4, Gm54420, LOC132660285, Yif1a, Cnih2, Rab1b, Pacs1, ENSMUSG00000118263, Cst6, Fibp, Efemp2, Map3k11, Pcnx3, Gm50315, Gm16538,
Ltbp3, Gm37376, ENSMUSG00000098865, ENSMUSG00000098543, ENSMUSG00000098974, ENSMUSG00000098986, Slc25a45, Naaladl1, Arl2, Map4k2, Rasgrp2, Gm14965, ENSMUSG00000052188, Mir5046, Gm53015, Rps6ka4, Kcnk4, Gpr137, Bad, Plcb3, Nudt22, Trpt1, Cox8a, ENSMUSG00000099923, Atl3,
Plaat3, ENSMUSG00000118280, Chrm1, Nxf1, Tmem179b, Ttc9c, Bscl2, Lrrn4cl, B3gat3, Eml3, Rom1, Gm50321, Gm50346, Fads3, Mir6993, Fen1, Tmem258, Dagla, Tmem138, Cyb561a3, Pepf, Ccdc86, ENSMUSG00000100529, ENSMUSG00000090147, Vps13a,
ENSMUSG00000046388, Gm50276, Pcsk5, ENSMUSG00000053279, C730002L08Rik, Gm50236, Mir1192, Entrep1, Fxn, Dmrt3, 2610016A17Rik, Smarca2, Gm35438, Gm24782, Rln1, Cd274, Ermp1, Il33, Uhrf2, Rpl31-ps20, Cstf2t, ENSMUSG00000117664, Rnls, Ifit2, Gm50116,
Pcgf5, Gm47735, ENSMUSG00000087579, Tnks2, Hhex, Gm38345, Cyp26a1, Ffar4, Noc3l, Tbc1d12, Hells, Opalin, Tll2, Tm9sf3, Pik3ap1, Lcor, Frat1, Frat2, Pi4k2a, Gm6937, Sfrp5, R3hcc1l, Pyroxd2, Cnnm1, Gm47936,
Got1, Gm34636, Gm24400, Cpn1, Bloc1s2, ENSMUSG00000117958, Scd2, Mir5114, Scd4, Sec31b, Ndufb8, Pax2, Gm20395, ENSMUSG00000117848, Lbx1, Btrc, ENSMUSG00000114673, Armh3, 4930505N22Rik, Hps6, Pprc1, Gbf1, 4833438C02Rik, Cuedc2, Gm24610,
Actr1a, Sufu, Arl3, Sfxn2, Wbp1l, Borcs7, Pcgf6, Slk, Cfap58, Smndc1, ENSMUSG00000117768, ENSMUSG00000097636, Gm16299, Gm50186, Acsl5, Zdhhc6, Vti1a, Tcf7l2, Gm31912, Gm17197, Adrb1, Afap1l2, Mir5623, Hspa12a, Shtn1,
Pdzd8, Emx2, Emx2os, ENSMUSG00000053117, ENSMUSG00000043623, Fam204a, Eif3a, Rpp38, Acbd7, Msantd7, Hspa14, Cdnf, Fam107b, ENSMUSG00000081889, Sephs1, Ucma, ENSMUSG00000086430, Ccdc3, ENSMUSG00000081005, ENSMUSG00000087485, Gata3, Ankrd16, Fbh1, Gm38014, Mindy3,
Gm37811, Slc39a12, Gm13324, Nebl, Skida1, Mllt10, Armc3, 4930447M23Rik, Ptf1a, Ptf1aos, Gm13343, Gm13327, Gm53031, Gm13387, Dpp7, Traf2, Lcn5, Lcn9, Lhx3, Gm27196, Qsox2, Gpsm1, Adamts13, Wdr5, Ppp1r26,
Pierce1, Mrps2, ENSMUSG00000078061, Ak8, Spaca9, Ddx31, Gtf3c4, Barhl1, ENSMUSG00000089597, ENSMUSG00000048316, Urm1, ENSMUSG00000039798, Set, Spout1, ENSMUSG00000099041, Asb6, Tor1b, Tor1a, Gm13405, Ncs1, Prdm12, ENSMUSG00000085224, Fibcd1, Lamc3, Gm13609,
Mir7674, Uck1, Golga2, Mir3154, Mir199b, Ptges2, Pip5kl1, ENSMUSG00000075405, St6galnac4, Eng, Mir1954, Sh2d3c, 6330409D20Rik, Snora65, Gm13537, Zbtb34, Lmx1b, Mapkap1, Gm24905, ENSMUSG00000083533, ENSMUSG00000085599, Glo1-ps, Glt6d2, Lhx6, Mrrf,
Rbm18, Zbtb26, Strbp, Gm44443, ENSMUSG00000108210, Olfml2a, Arpc5l, Golga1, Lrp1b, Zeb2os, ENSMUSG00000098566, ENSMUSG00000098367, Gm13467, Acvr2a, Kif5c, Rnd3, Tnfaip6, Rif1, Neb, Cacnb4, Prpf40a, Arl6ip6, Kcnj3, Nr4a2, ENSMUSG00000084938,
4930555B11Rik, Gm13531, Acvr1c, Acvr1, ENSMUSG00000086129, Marchf7, Gm13571, Rbms1, Psmd14, Slc4a10, Gca, Gm13592, Stk39, Gm49462, ENSMUSG00000116244, Spc25, Bbs5, Ppig, Gad1os, Dcaf17, Mettl8, Metap1d, ENSMUSG00000084794, Gm13746, Rapgef4,
Map3k20, Gm13703, Wipf1, Chn1os3, Chn1os1, ENSMUSG00000099302, Hoxd13, Hoxd10, Hoxd3, Mtx2, Hnrnpa3, Gm24574, Osbpl6, Sestd1, Zfp385b, Dusp19, Gm22652, Itgav, Zswim2, Zdhhc5, Rtn4rl2, Or5g9, ENSMUSG00000080752, Or4b1d, Agbl2,
ENSMUSG00000118479, Rapsn, Arfgap2, Mdk, Mir7000, Alkbh3, Hsd17b12, ENSMUSG00000075020, Cd44, Elf5, Gm13885, Cstf3, Depdc7, Eif3m, ENSMUSG00000083487, Them7, 4930527A07Rik, Elp4, Immp1l, Dnajc24, ENSMUSG00000074981, BB218582, ENSMUSG00000105450, Gm22813, ENSMUSG00000082066,
Mettl15, Lin7c, Gjd2, Gjd2os, Dph6, Gm13972, ENSMUSG00000085222, Gm13973, D330050G23Rik, Gm25308, Fsip1, Ivd, Bahd1, Chst14, Knl1, Rad51, Gm14207, Rtf1, Itpka, Ltk, Rpap1, Gm28042, ENSMUSG00000087458, Jmjd7, Pla2g4b,
Pla2g4d, Capn3, Haus2, Lrrc57, Tmem62, ENSMUSG00000105465, Ccndbp1, Tgm5, Ppip5k1, Serf2, Ctdspl2, Mageb3, Eif3j1, ENSMUSG00000104603, Sord, Duoxa2, Duox2, 4930517E11Rik, ENSMUSG00000086416, ENSMUSG00000053615, Cep152, Cops2, Usp8, Gm14212, Trpm7,
Itpripl1, Tmem127, Dusp2, ENSMUSG00000093203, Morrbid, Fbln7, Zc3h6, Gm10762, Ttl, ENSMUSG00000087151, ENSMUSG00000087528, Ckap2l, Gm14023, Sirpa, Ddrgk1, Slc4a11, Dnaaf9, Atrn, ENSMUSG00000085566, Gfra4, Hspa12b, Adissp, Adra1d, Prnd, Slc23a2,
Gm14051, Prokr2, AU019990, Gm38455, Gm22245, Fermt1, ENSMUSG00000086478, 4930545L23Rik, Snap25, Tasp1, Ndufaf5, Esf1, Gm11673, Rrbp1, ENSMUSG00000086384, Gm5535, Dtd1, Insm1, Gm14114, Xrn2, A530006G24Rik, Thbd, Gm14120, Gm38221, ENSMUSG00000081470,
Zfp120, Vsx1, ENSMUSG00000082341, Ninl, Tcf15, Rbck1, Trib3, 1700030C14Rik, Mcts2, Mylk2, Tspyl3, ENSMUSG00000082283, Bpifb4, Bpifb5, Cdk5rap1, Actl10, Necab3, Gm14216, Ahcy, ENSMUSG00000109877, 2310005A03Rik, Dynlrb1, Ncoa6, Trpc4ap, Mmp24,
Eif6, Gm16098, Uqcc1, Cpne1, Rbm12, Gm28036, Sla2, Dsn1, Samhd1, Manbal, Src, Nnat, Tgm2, 1700060C20Rik, Bpi, Gm23925, Snhg17, Adig, Sack1d, Plcg1, Lpin3, Gm16751, Emilin3, Gm14255, Srsf6,
L3mbtl1, Ift52, Serinc3, 0610039K10Rik, Gm11455, Kcns1, Sys1, Gm14302, Gm20458, Dnttip1, Wfdc3, ENSMUSG00000088226, Tnnc2, Zfp663, Eya2, Gm28163, Gm11468, ENSMUSG00000085129, Gm14267, Cse1l, Stau1, Ddx27, ENSMUSG00000083436, Slc9a8, Spata2,
Gm14321, Adnp, Mocs3, Dpm1, ENSMUSG00000093752, Gm14261, Sall4, Zfp64, Gm14250, Bcas1os2, ENSMUSG00000085158, Tfap2c, Rae1, Pmepa1, Pmepa1os, Mir6340, Gm18917, Gnasas1, Sycp2, Hrh3, Osbpl2, Mir7005, Col9a3, Gid8, Gm14342,
Kcnq2, Eef1a2, Srms, Helz2, Stmn3, Slc2a4rg-ps, Dnajc5, Uckl1os, Mir7006, Zfp512b, Gm29797, Gm25879, Pcmtd2, Polr3k, ENSMUSG00000094830, Pex2, Zc2hc1a, Stmn2, Gm18822, Gm32496, 4930539M17Rik, C030034L19Rik, Snx16, ENSMUSG00000102215, Gm30341,
Armc1, Crh, Cp, Gyg1, Nlgn1, ENSMUSG00000109716, Tnik, Eif5a2, 1700112D23Rik, Rpl22l1, ENSMUSG00000103827, Egfem1, ENSMUSG00000097786, Phc3, Slc7a14, Gm37834, Zfp639, Gm37592, Gm37640, ENSMUSG00000106584, Sox2ot, Gm42692, ENSMUSG00000098254, Gm42693, Exosc9,
Bbs7, Spry1, Gm42922, ENSMUSG00000105516, Ankrd50, ENSMUSG00000076385, Slc25a31, 2400006E01Rik, ENSMUSG00000103843, Slc7a11, ENSMUSG00000103012, Gm37465, Foxo1, Gm42899, Ufm1, Ccna1, 4931419H13Rik, 4933417G07Rik, Tm4sf1, Commd2, ENSMUSG00000105003, Serp1, Eif2a, Clrn1, ENSMUSG00000036381

Transcription factor: Ascl1 (achaete-scute family bHLH transcription factor 1)
